NMUR1 (Homo sapiens): relations recorded in MSigDB transcription factor motif sets

NMUR1 has its expression controlled by FOXF2; MYB.